16042785-tableS3
Homo sapiens, Harmonizome dataset GeneSigDB Published Gene Signatures

Study: PMID:16042785
Link: http://genesigdb.org/genesigdb/signaturedetail.jsp?signatureId=16042785-tableS3
Set type: PubMedID
Association: gene-PubMedID associations by PubMedID of publication reporting gene signature
Measurement: association by data aggregation

Genes (31):
- ACSS1 (acyl-CoA synthetase short chain family member 1)
- ADAMTSL3 (ADAMTS like 3)
- ARG1 (arginase 1)
- CA1 (carbonic anhydrase 1)
- CA9 (carbonic anhydrase 9)
- CARD14 (caspase recruitment domain family member 14)
- CTAG1B (cancer/testis antigen 1B)
- CTAG2 (cancer/testis antigen 2)
- CYB5R2 (cytochrome b5 reductase 2)
- DENND2D (DENN domain containing 2D)
- DHRS3 (dehydrogenase/reductase 3)
- ENTPD5 (ectonucleoside triphosphate diphosphohydrolase 5)
- GCG (glucagon)
- GPC3 (glypican 3)
- ITM2A (integral membrane protein 2A)
- KCNJ3 (potassium inwardly rectifying channel subfamily J member 3)
- KISS1R (KISS1 receptor)
- MYLK (myosin light chain kinase)
- NEURL1 (neuralized E3 ubiquitin protein ligase 1)
- NR2F1 (nuclear receptor subfamily 2 group F member 1)
- PCDH7 (protocadherin 7)
- PDZK1IP1 (PDZK1 interacting protein 1)
- PHF11 (PHD finger protein 11)
- PHLDA1 (pleckstrin homology like domain family A member 1)
- PLD1 (phospholipase D1)
- RND3 (Rho family GTPase 3)
- S100A10 (S100 calcium binding protein A10)
- SPART (spartin)
- STAG3L1 (STAG3 cohesin complex component like 1 (pseudogene))
- TFR2 (transferrin receptor 2)
- TSLP (thymic stromal lymphopoietin)
